# JUND (JunD proto-oncogene, AP-1 transcription factor subunit)

Organism: Homo sapiens
Source: ChEA3 tissue library, circulatory
Content: genes co-expressed with the factor in samples of this tissue

Co-expressed genes (300):
DMWD, CIAO3, UBXN6, SLC29A4, CFAP157, TBXA2R, ZNF414, DCAKD, PRRT2, TAPBP, ANKRD13D, ZDHHC8BP, SULT1A1, ARID3A, BAP1, FOXD2, FAM124A, SCUBE1, RPS3AP46, PDZD7, SOX12, RND1, NOG, RNF215, PPM1N,
KLHL35, RP1-190J20.2, GRIN2A, RPS13P2, SWSAP1, RP11-354K4.1, UBTFL9, SLC60A2P1, GBP1P1, ANKRD36BP1, BICDL2, NCR1, SLC25A48, ABC13-47656900H15.1, NKX3-1, VRK3, IQCN, TTLL2, HNF4A, RP11-365F18.3, CTD-2369P2.12, AC006509.7, BTN3A2, GCM1, EEF1A1P31,
CTD-2369P2.10, UNGP1, PDGFA, OR7E162P, APOOL, ZNF688, LRTM1, DCD, TTC39C, SIX3, MIXL1, PCDHA5, GSTZ1, ZNF99, COG8, GJD2, RP11-358L22.2, ADH6, TBX6, SLC4A1, SLITRK2, HMGN2P17, RP11-451G4.2, CNOT9, CCNI2,
UPK3BL1, SLC35F1, CELF5, FKBP1C, RP13-93L13.2, RPL23AP87, HNRNPA0, ELAVL3, RP5-928E24.4, WDR36, EIF5AL1, NEK8, LIN52, TCAM1P, NUTF2, C19orf67, HOMEZ, GRM3, AFMID, PLD5, AMER3, EIF5AP2, PEDS1, WNT3, RP11-209M4.1,
ARHGEF26, RP11-113I24.1, MARCKSL1P2, MTND4P30, ARF6, CRB1, MYO3B, FAM110D, RP11-154D6.2, TAT, FUT2BP, FKBP9P1, LYPD4, FZD5, RP1-296G17.3, Z97634.3, HTATSF1P1, AC013474.4, KB-1980E6.2, ACTMAP, FIS1, AC073055.2, POTEI, AC083899.1, GPR35,
RP11-492D6.3, ITPRIPL1, MARCHF6, ADD2, DLX6, MIX23, IGHMBP2, ARX, GDF11, OR9Q1, FAR2P1, SPACA9, LLNLF-187D8.1, PAQR7, RAD52, METTL2A, RP11-24B13.2, AC008686.1, IGHVII-20-3, PCNX2, ANKS1B, CIROZ, CTC-479C5.12, CAPN12, KCNG4,
LRRC4C, CNDP1, PITX1, PPIL6, SYT12, AC004386.4, GGT6, SLC7A9, SLC17A8, AC002429.5, PCDHB1, HOMER2, PGBD5, GAL3ST4, AC091493.1, AARSD1, RP11-15G8.1, MIR1915HG, CEACAM22P, LYPD5, TLNRD1, MTHFD2P1, PAX6, IFNL3P1, PER2,
PNPO, RP11-617J18.1, RIPPLY3, TBR1, STK31, TDRD12, RNF222, TTC22, RP11-324H7.1, CTSW, RP11-111F16.2, C2orf68, ASB8, RP11-480I12.9, RP11-629F19.1, UBTFL11, AC025335.1, PNPLA1, SLITRK1, KLHDC7A, TMEM200C, TRIM45, CRIPT, GPR37L1, CICP27,
SCYL3, GTF3C5, FXN, RHOXF2B, CHST5, ARPC4, AC013470.8, ZNF280B, POU2F3, CTD-2583A14.11, CACNA1E, ASIC2, THRB, ZNF114, ZNF2, OR51E2, CTC-543D15.1, KAT7, CTD-2521M24.4, PPIE, SLC25A45, RIC8B, B3GNT7, G6PC2, CDHR4,
AP1M1, LPIN3, FAM76A, MEFV, GPR157, KCNT1, KLHL34, DNMT3A, CNEP1R1, SIPA1L3, TSLIG3C, CCNB3P1, ABC7-42418200C9.1, IQCK, RHOXF2, HMGN1P14, SOCS2, PLAG1, USP27X, SENP7, LCMT2, OPRK1, TCF24, HOXA3, PEAK3,
ADAM29, CCT6B, ARHGAP44, PSPN, FFAR2, PHACTR3, U2AF1L4, NUDT19, DPP6, PATJ, SCAND3, SLC24A2, NMD3, RAB26, IRF2BPL, RAPGEF4, TUBA5P, RPS6KA6, KCNJ14, APOBEC3D, COPS7B, FEM1A, IL5RA, RP11-401N16.2, SYT14,
AICDA, NR6A1, RND2, MLLT3, TMED4, NUDT17, ZNF333, IBA57, LDLRAD1, C6orf132, LGI1, RNF122, BCL11A, PLEKHS1, CNR2, AC019109.1, BCDIN3D, SPATA17, DDX25, AARS1P1, ABC12-47043100G14.2, ABHD17AP7, AC003958.6, AC004062.2, AC004866.1
